LSG1
Saccharomyces cerevisiae, YeastEnrichr library PPI Hubs BioGRID 2018

Set type: interaction partners of the named gene

Genes (76):
- AIM4 (Aim4p)
- ALB1 (Alb1p)
- ARB1 (ATP-binding cassette family ATPase ARB1)
- ARX1 (putative hydrolase)
- BFR1 (Bfr1p)
- BRE5 (Bre5p)
- BUD20 (Bud20p)
- CDC14 (phosphoprotein phosphatase CDC14)
- CRM1 (exportin CRM1)
- DHH1 (DExD/H-box ATP-dependent RNA helicase DHH1)
- EBP2 (Ebp2p)
- ESA1 (NuA4 histone acetyltransferase complex catalytic subunit ESA1)
- FES1 (Hsp70 nucleotide exchange factor FES1)
- FUS3 (mitogen-activated serine/threonine-protein kinase FUS3)
- HAS1 (ATP-dependent RNA helicase HAS1)
- HMO1 (Hmo1p)
- HOF1 (formin-binding protein HOF1)
- IPI1 (Ipi1p)
- LSG1 (ribosome biogenesis GTPase LSG1)
- MEX67 (Mex67p)
- MIS1 (trifunctional formate-tetrahydrofolate ligase/methenyltetrahydrofolate cyclohydrolase/methylenetetrahydrofolate dehydrogenase MIS1)
- MPT5 (Mpt5p)
- MRT4 (ribosome assembly factor MRT4)
- MTR2 (Mtr2p)
- MTR4 (ATP-dependent RNA helicase MTR4)
- NMD3 (ribosome-binding protein NMD3)
- NOC4 (ribosome biosynthesis protein NOC4)
- NOG1 (putative GTPase NOG1)
- NSA2 (rRNA-processing protein NSA2)
- NUG1 (RNA-binding GTPase NUG1)
- PRP43 (DEAH-box ATP-dependent RNA helicase PRP43)
- PWP1 (rRNA-processing protein PWP1)
- RDN58-1 (5.8S ribosomal RNA)
- REH1 (Reh1p)
- REI1 (Rei1p)
- RLP24 (ATPase-activating ribosome biosynthesis protein)
- RLP7 (Rlp7p)
- RPL10 (60S ribosomal protein uL16 RPL10)
- RPL11A (60S ribosomal protein uL5 RPL11A)
- RPL12A (60S ribosomal protein uL11 RPL12A)
- RPL16A (60S ribosomal protein uL13 RPL16A)
- RPL17A (60S ribosomal protein uL22 RPL17A)
- RPL1A (60S ribosomal protein uL1 RPL1A)
- RPL1B (60S ribosomal protein uL1 RPL1B)
- RPL27A (60S ribosomal protein eL27 RPL27A)
- RPL2A (60S ribosomal protein uL2 RPL2A)
- RPL3 (60S ribosomal protein uL3 RPL3)
- RPL32 (60S ribosomal protein eL32 RPL32)
- RPL35A (60S ribosomal protein uL29 RPL35A)
- RPL35B (60S ribosomal protein uL29 RPL35B)
- RPL36A (60S ribosomal protein eL36 RPL36A)
- RPL38 (60S ribosomal protein eL38 RPL38)
- RPL42A (60S ribosomal protein eL42 RPL42A)
- RPL4A (60S ribosomal protein uL4 RPL4A)
- RPL4B (60S ribosomal protein uL4 RPL4B)
- RPL5 (60S ribosomal protein uL18 RPL5)
- RPL8A (60S ribosomal protein eL8 RPL8A)
- RPL8B (60S ribosomal protein eL8 RPL8B)
- RPN11 (proteasome regulatory particle lid subunit RPN11)
- RPP0 (60S ribosomal protein uL10 RPP0)
- RPS2 (40S ribosomal protein uS5 RPS2)
- RPS3 (40S ribosomal protein uS3 RPS3)
- RPS7A (40S ribosomal protein eS7 RPS7A)
- RRP5 (Rrp5p)
- RRS1 (ribosome biogenesis protein RRS1)
- RSA4 (Rsa4p)
- SDA1 (Sda1p)
- SRO9 (Sro9p)
- SSB2 (Hsp70 family ATPase SSB2)
- TIF5 (translation initiation factor eIF5)
- TIF6 (translation initiation factor 6)
- TOM1 (E3 ubiquitin-protein ligase TOM1)
- URN1 (Urn1p)
- VAM6 (Vam6p)
- YRA1 (RNA-binding protein YRA1)
- YVH1 (tyrosine protein phosphatase YVH1)
